GO term: sequence-specific double-stranded DNA binding
Species: Homo sapiens
Database: Gene Ontology annotations
Description: Binding to double-stranded DNA of a specific nucleotide composition, e.g. GC-rich DNA binding, or with a specific sequence motif or type of DNA, e.g. promotor binding or rDNA binding.
Identifier: GO:1990837
Synonyms: sequence-specific dsDNA binding
Parent terms: is a double-stranded DNA binding; is a sequence-specific DNA binding
Child terms with annotated genes: rDNA binding (9); transcription cis-regulatory region binding (1518); DNA replication origin binding (16); satellite DNA binding (5); centromeric DNA binding (6); dsDNA-RNA triple helix-forming chromatin adaptor activity (3)
Aspect: molecular function
Further genes annotated only to more specific terms: 965
Evidence codes: IBA biological aspect of ancestor; IDA direct assay; IEA electronic annotation; IMP mutant phenotype; NAS non-traceable author statement

Genes annotated directly (549):
- ELF4: enables, IDA PMID:28473536
- E2F3: enables, IDA PMID:28473536
- TGIF1: enables, IDA PMID:28473536
- NKX3-1: enables, IDA PMID:28473536
- CDX1 (caudal type homeobox 1): enables, IDA PMID:28473536
- DMRTA2: enables, IDA PMID:28473536
- HOXA13: enables, IDA PMID:28473536
- PAX2: enables, IDA PMID:28473536
- PAX3: enables, IDA PMID:28473536
- NFATC1: enables, IDA PMID:28473536; IEA
- TFE3: enables, IDA PMID:28473536
- ZNF75A: enables, IDA PMID:28473536
- DUXA: enables, IDA PMID:28473536; IEA
- EGR3: enables, IDA PMID:28473536
- MSX2: enables, IDA PMID:28473536
- ZNF281: enables, IDA PMID:28473536
- FOXA1 (forkhead box A1): enables, IDA PMID:28473536
- NFATC4: enables, IDA PMID:28473536; IEA
- ASCL2: enables, IDA PMID:28473536
- EGR1: enables, IDA PMID:28473536
- BHLHE41: enables, IDA PMID:28473536
- ZNF282: enables, IDA PMID:28473536
- FOXR2: enables, IDA PMID:28473536; IBA
- NFAT5: enables, IDA PMID:28473536; IEA
- RARB: enables, IDA PMID:28473536; IEA
- MEIS3: enables, IDA PMID:28473536
- RARG: enables, IDA PMID:28473536; IEA
- BACH2: enables, IDA PMID:28473536
- HOXD9: enables, IDA PMID:28473536; IEA
- EGR2: enables, IDA PMID:28473536
- USF2: enables, IDA PMID:28473536
- NHLH1: enables, IDA PMID:28473536; IEA
- TFEC: enables, IDA PMID:28473536
- SNAI2: enables, IDA PMID:28473536
- HES5: enables, IDA PMID:28473536
- GATA6: enables, IDA PMID:28473536
- FOXJ3: enables, IDA PMID:28473536
- HOXA6: enables, IDA PMID:28473536
- LHX6: enables, IDA PMID:28473536
- BCL6B: enables, IDA PMID:28473536; IEA
- FOS: enables, IDA PMID:28473536; IEA
- DLX1: enables, IDA PMID:28473536
- ZSCAN23: enables, IDA PMID:28473536; IEA
- PTF1A: enables, IDA PMID:28473536
- HMBOX1 (homeobox containing 1): enables, IDA PMID:28473536
- ONECUT2: enables, IDA PMID:28473536
- GLIS2: enables, IDA PMID:28473536; IEA
- HMX2: enables, IDA PMID:28473536
- GSX2: enables, IDA PMID:28473536; IBA
- KLF11: enables, IDA PMID:28473536
- KLF3: enables, IDA PMID:28473536; IEA
- HOXD10: enables, IDA PMID:28473536; IEA
- MESP2: enables, IDA PMID:28473536; IEA
- ZSCAN4: enables, IDA PMID:28473536
- FOXK1 (forkhead box K1): enables, IDA PMID:28473536
- SHOX: enables, IDA PMID:28473536; IBA
- ETV7 (ETS variant transcription factor 7): enables, IDA PMID:28473536
- DLX3: enables, IDA PMID:28473536
- ZNF296: enables, IDA PMID:28473536
- HIVEP1: enables, IDA PMID:2106471
- ZNF784 (zinc finger protein 784): enables, IDA PMID:28473536
- MAX: enables, IDA PMID:28473536
- GCM1 (GCM transcription factor 1): enables, IDA PMID:28473536
- BBX: enables, IDA PMID:28473536
- BCL11B: enables, IDA PMID:28473536
- GATA3: enables, IDA PMID:28473536; IEA
- HOXC9: enables, IDA PMID:28473536; IEA
- EGR4: enables, IDA PMID:28473536
- ZNF384: enables, IDA PMID:28473536; IEA
- VENTX (VENT homeobox): enables, IDA PMID:28473536
- LIN28B: enables, IDA PMID:28473536
- LHX9: enables, IDA PMID:28473536
- ESR1: enables, IDA PMID:28473536
- PHOX2B: enables, IDA PMID:28473536; IDA PMID:32094113; IEA
- IRF9: enables, IDA PMID:28473536
- LBX2: enables, IDA PMID:28473536; IBA
- SP3: enables, IDA PMID:28473536
- IRF5: enables, IDA PMID:28473536
- NHLH2: enables, IDA PMID:28473536; IEA
- ZBTB14: enables, IDA PMID:28473536
- ZSCAN1: enables, IDA PMID:28473536
- FOXC2: enables, IDA PMID:28473536
- PRDM4: enables, IDA PMID:28473536
- ELF3: enables, IDA PMID:28473536; IEA
- PITX2: enables, IDA PMID:28473536
- HOXC13: enables, IDA PMID:28473536
- NPAS2: enables, IDA PMID:28473536
- NKX3-2: enables, IDA PMID:28473536; IEA
- RXRG: enables, IDA PMID:28473536
- IRX1: enables, IDA PMID:28473536
- FOXP3: enables, IDA PMID:28473536
- FOXA2: enables, IDA PMID:28473536
- TLX2: enables, IDA PMID:28473536
- KLF13: enables, IDA PMID:28473536
- THRB: enables, IDA PMID:28473536
- TCF21 (transcription factor 21): enables, IDA PMID:28473536
- SOX18: enables, IDA PMID:28473536
- NOTO (notochord homeobox): enables, IDA PMID:28473536
- NFIB: enables, IDA PMID:28473536
- HOXD1: enables, IDA PMID:28473536
- GLI3: enables, IDA PMID:28473536
- HIC1: enables, IDA PMID:28473536
- EMX2: enables, IDA PMID:28473536
- ELF1: enables, IDA PMID:28473536
- BCL6: enables, IDA PMID:28473536; IEA
- ARGFX: enables, IDA PMID:28473536
- KLF2: enables, IDA PMID:28473536
- DRGX: enables, IDA PMID:28473536; IEA
- JDP2: enables, IDA PMID:28473536; IEA
- DBP: enables, IDA PMID:28473536
- HES7: enables, IDA PMID:28473536
- ARNT: enables, IDA PMID:28396409; IDA PMID:34521881; IEA
- NFE2: enables, IDA PMID:28473536
- BARX2: enables, IDA PMID:28473536
- PDX1: enables, IDA PMID:28473536
- PAX9: enables, IDA PMID:28473536
- PHOX2A: enables, IDA PMID:28473536; IDA PMID:32094113; IEA
- ZNF713: enables, IDA PMID:28473536
- TFCP2L1: enables, IDA PMID:28473536
- HMX1: enables, IDA PMID:28473536
- NR2E1 (nuclear receptor subfamily 2 group E member 1): enables, IDA PMID:28473536; IEA
- ZBED1: enables, IDA PMID:28473536
- SOHLH2: enables, IDA PMID:28473536; IEA
- ZNF274: enables, IDA PMID:28473536
- MTF1: enables, IDA PMID:28473536
- PRDM1: enables, IDA PMID:28473536
- NKX6-3: enables, IDA PMID:28473536
- ZNF740: enables, IDA PMID:28473536
- MAFF: enables, IDA PMID:28473536
- NR4A2 (nuclear receptor subfamily 4 group A member 2): enables, IDA PMID:28473536
- GFI1: enables, IDA PMID:28473536
- NR2F6: enables, IDA PMID:28473536
- ZNF177 (zinc finger protein 177): enables, IDA PMID:28473536; IEA
- DMRT3: enables, IDA PMID:28473536
- OVOL2: enables, IDA PMID:28473536
- JUN: enables, IDA PMID:28473536
- ESX1: enables, IDA PMID:28473536; IEA
- ZBTB12: enables, IDA PMID:28473536
- HOXC12: enables, IDA PMID:28473536; IBA
- DMRTA1: enables, IDA PMID:28473536
- YBX1: enables, IDA PMID:28473536
- FLI1 (Fli-1 proto-oncogene, ETS transcription factor): enables, IDA PMID:28473536; IEA
- HEY2: enables, IDA PMID:28473536
- DLX4: enables, IDA PMID:28473536
- TBX15: enables, IDA PMID:28473536; IEA
- PITX3: enables, IDA PMID:28473536
- TCF4: enables, IDA PMID:28473536
- TGIF2LX: enables, IDA PMID:28473536
- ZNF444: enables, IDA PMID:28473536
- GMEB2: enables, IDA PMID:28473536
- ZBTB18: enables, IDA PMID:28473536
- NR1I2: enables, IDA PMID:28473536
- FOXN2: enables, IDA PMID:28473536
- AHR: enables, IDA PMID:28602820; IDA PMID:34521881; IEA
- LHX5: enables, IDA PMID:28473536
- PKNOX2 (PBX/knotted 1 homeobox 2): enables, IDA PMID:28473536
- BARHL1: enables, IDA PMID:28473536
- CUX2: enables, IDA PMID:28473536
- BHLHE23: enables, IDA PMID:28473536
- DMRT1: enables, IDA PMID:28473536
- PAX7: enables, IDA PMID:28473536
- MEF2D: enables, IDA PMID:28473536
- FOXQ1: enables, IDA PMID:28473536
- UNCX: enables, IDA PMID:28473536; IBA
- SNAI3: enables, IDA PMID:28473536; IEA
- MNX1: enables, IDA PMID:28473536; IBA; IEA
- PAX1: enables, IDA PMID:28473536
- ZNF580: enables, IDA PMID:28473536
- ZBTB43: enables, IDA PMID:28473536
- MEOX1: enables, IDA PMID:28473536
- ZFP42: enables, IDA PMID:28473536; IEA
- ATF2: enables, IDA PMID:28473536
- GABPA: enables, IDA PMID:28473536
- RORC: enables, IDA PMID:28473536
- NR4A1: enables, IDA PMID:28473536
- FOXB1: enables, IDA PMID:28473536
- SIX1: enables, IDA PMID:28473536
- ETS2: enables, IDA PMID:28473536; IEA
- FIGLA (folliculogenesis specific bHLH transcription factor): enables, IDA PMID:28473536; IEA
- NR5A2: enables, IDA PMID:28473536
- RUNX2 (RUNX family transcription factor 2): enables, IDA PMID:28473536; IEA
- ETV1: enables, IDA PMID:28473536
- NR2C1: enables, IDA PMID:28473536
- NR6A1: enables, IDA PMID:28473536; IEA
- ONECUT3: enables, IDA PMID:28473536
- RFX7: enables, IDA PMID:28473536
- CEBPE: enables, IDA PMID:28473536
- HOXD8: enables, IDA PMID:28473536
- HNRNPU: enables, IDA PMID:11003645; IDA PMID:9405365
- POU6F1: enables, IDA PMID:28473536
- ZBTB37: enables, IDA PMID:28473536
- BATF3: enables, IDA PMID:28473536
- MSX1: enables, IDA PMID:28473536
- TGIF2: enables, IDA PMID:28473536
- ZBTB7B (zinc finger and BTB domain containing 7B): enables, IDA PMID:28473536; IEA
- KDM5B: enables, IMP PMID:20403335
- NKX2-8: enables, IDA PMID:28473536
- HOXD11: enables, IDA PMID:28473536
- TBX1: enables, IDA PMID:28473536
- ZNF454: enables, IDA PMID:28473536; IEA
- GFI1B: enables, IDA PMID:28473536
- HSF4 (heat shock transcription factor 4): enables, IDA PMID:28473536
- JUNB: enables, IDA PMID:28473536
- NEUROG2: enables, IDA PMID:28473536
- SOX9: enables, IDA PMID:28473536; IEA
- HAND2: enables, IDA PMID:28473536
- TBX6: enables, IDA PMID:28473536; IEA
- E2F8: enables, IDA PMID:28473536
- SKOR2: enables, IDA PMID:28473536
- TBX21: enables, IDA PMID:28473536
- CREB5: enables, IDA PMID:28473536
- YY1: enables, IDA PMID:28473536
- ALX1: enables, IDA PMID:28473536; IEA
- LEF1: enables, IDA PMID:28473536
- GATA2: enables, IDA PMID:28473536; IEA
- HOXD3: enables, IDA PMID:28473536
- HOXB13 (homeobox B13): enables, IDA PMID:28473536
- GATA4: enables, IDA PMID:28473536
- PAX6 (paired box 6): enables, IDA PMID:28473536
- ELK1: enables, IDA PMID:28473536
- GBX2: enables, IDA PMID:28473536
- ZNF787: enables, IDA PMID:28473536
- TFCP2: enables, IDA PMID:28473536
- DLX2: enables, IDA PMID:28473536
- ZNF345: enables, IDA PMID:28473536
- RARA: enables, IDA PMID:28473536; IEA
- DLX6: enables, IDA PMID:28473536
- NR1D2: enables, IDA PMID:28473536
- HOXA7 (homeobox A7): enables, IDA PMID:28473536
- ISL1: enables, IDA PMID:28473536; IEA
- UBP1: enables, IDA PMID:28473536
- CEBPB (CCAAT enhancer binding protein beta): enables, IDA PMID:28473536
- SRF: enables, IDA PMID:28473536
- RHOXF2: enables, IDA PMID:28473536
- EN2: enables, IDA PMID:28473536
- PPARD: enables, IDA PMID:28473536
- DMBX1: enables, IDA PMID:28473536
- RXRB: enables, IDA PMID:28473536
- FEV: enables, IDA PMID:28473536
- OSR2: enables, IDA PMID:28473536; IEA
- TGIF2LY: enables, IDA PMID:28473536
- CREM: enables, IDA PMID:28473536
- NANOG: enables, IDA PMID:28473536
- IRF4: enables, IDA PMID:28473536
- HOXC8: enables, IDA PMID:28473536
- GSC2 (goosecoid homeobox 2): enables, IDA PMID:28473536
- CDX4: enables, IDA PMID:28473536
- ZNF396: enables, IDA PMID:28473536
- ZIC5: enables, IDA PMID:28473536; IEA
- NR3C1: enables, IDA PMID:28473536; IEA
- RFX1: enables, IDA PMID:28473536
- POU2F2: enables, IDA PMID:28473536
- HOXC10: enables, IDA PMID:28473536; IEA
- HOXA2: enables, IDA PMID:28473536
- MBNL2: enables, IDA PMID:28473536
- ELF5: enables, IDA PMID:28473536; IEA
- POU3F1 (POU class 3 homeobox 1): enables, IDA PMID:28473536
- KLF6: enables, IDA PMID:28473536
- SP9: enables, IDA PMID:28473536
- ZSCAN5A: enables, IDA PMID:28473536
- FOXO3: enables, IDA PMID:28473536
- ZBTB7A: enables, IDA PMID:28473536
- XPA: enables, IDA PMID:28473536
- TCF7: enables, IDA PMID:28473536
- ATOH1: enables, IDA PMID:28473536
- ATF3: enables, IDA PMID:28473536; IEA
- PBX1: enables, IDA PMID:28473536; IDA PMID:7791786
- SREBF2: enables, IDA PMID:28473536
- ZIC4: enables, IDA PMID:28473536
- ATF6B (activating transcription factor 6 beta): enables, IDA PMID:28473536
- KLF15: enables, IDA PMID:28473536
- CREB3: enables, IDA PMID:28473536
- MSGN1: enables, IDA PMID:28473536
- MAFG: enables, IDA PMID:28473536
- SREBF1: enables, IDA PMID:28473536
- ZBTB33: enables, IDA PMID:28473536
- ETV5: enables, IDA PMID:28473536
- LHX8: enables, IDA PMID:28473536
- YY2: enables, IDA PMID:28473536; IEA
- MEF2C: enables, IDA PMID:28473536
- SP2: enables, IDA PMID:28473536
- FOXA3 (forkhead box A3): enables, IDA PMID:28473536
- ZFP41: enables, IDA PMID:28473536
- SIX3 (SIX homeobox 3): enables, IDA PMID:28473536
- HOXD4: enables, IDA PMID:28473536
- ZBTB26: enables, IDA PMID:28473536
- FOXG1: enables, IDA PMID:28473536; IBA
- HOXD13 (homeobox D13): enables, IDA PMID:28473536; IEA
- TBX20: enables, IDA PMID:28473536
- ZNF276: enables, IDA PMID:28473536
- CPSF4: enables, IDA PMID:28473536
- NR2F1: enables, IDA PMID:28473536
- ALX4: enables, IDA PMID:28473536; IEA
- NFKB2: enables, IDA PMID:28473536
- HOXA9: enables, IDA PMID:28473536; IEA
- TFAP2B: enables, IDA PMID:28473536
- TFEB: enables, IDA PMID:28473536
- SIX6: enables, IDA PMID:28473536
- CEBPG: enables, IDA PMID:28473536; IEA
- VSX1: enables, IDA PMID:28473536
- ZNF771: enables, IDA PMID:28473536
- KLF16: enables, IDA PMID:28473536
- ZIC3: enables, IDA PMID:28473536
- VAX2 (ventral anterior homeobox 2): enables, IDA PMID:28473536
- ONECUT1: enables, IDA PMID:28473536
- HOXB6: enables, IDA PMID:28473536
- E2F4: enables, IDA PMID:28473536
- BHLHE22: enables, IDA PMID:28473536
- RFX4: enables, IDA PMID:28473536
- SOX7: enables, IDA PMID:28473536
- KLF12: enables, IDA PMID:28473536; IEA
- GRHL1: enables, IDA PMID:28473536
- NR3C2: enables, IDA PMID:28473536; IEA
- IRF8: enables, IDA PMID:28473536
- NR5A1: enables, IDA PMID:28473536
- FERD3L: enables, IDA PMID:28473536
- BHLHA15 (basic helix-loop-helix family member a15): enables, IDA PMID:28473536
- CREB3L1 (cAMP responsive element binding protein 3 like 1): enables, IDA PMID:28473536
- POU5F1: enables, IDA PMID:28473536
- NKX2-5 (NK2 homeobox 5): enables, IDA PMID:28473536
- PRRX2: enables, IDA PMID:28473536
- MAFA: enables, IDA PMID:28473536
- NEUROG1: enables, IDA PMID:20102160; IDA PMID:28473536
- SOX12: enables, IDA PMID:28473536; IEA
- RFX2: enables, IDA PMID:28473536
- SOX8 (SRY-box transcription factor 8): enables, IDA PMID:28473536; IEA
- KLF17: enables, IDA PMID:28473536; IEA
- BHLHE40: enables, IDA PMID:28473536
- MEOX2: enables, IDA PMID:28473536
- SOX14: enables, IDA PMID:28473536
- ZNF684: enables, IDA PMID:28473536; IEA
- ZNF250: enables, IDA PMID:28473536
- ZNF140: enables, IDA PMID:28473536
- ZNF343: enables, IDA PMID:28473536
- ZBTB2: enables, IDA PMID:28473536
- RFX3: enables, IDA PMID:28473536
- TFAP2A: enables, IDA PMID:28473536
- ZNF385D: enables, IDA PMID:28473536
- ZNF410: enables, IDA PMID:28473536; IMP (has input CHD4; occurs in erythroid lineage cell) PMID:33301730
- TBX19: enables, IDA PMID:28473536; IEA
- SP8: enables, IDA PMID:28473536
- TBXT: enables, IDA PMID:28473536; IEA
- ESRRB: enables, IDA PMID:28473536; IEA
- CLOCK: enables, IDA PMID:28473536
- OTX1: enables, IDA PMID:28473536
- IRX3: enables, IDA PMID:28473536
- SNAI1: enables, IDA PMID:28473536
- SOX4: enables, IDA PMID:28473536; IEA
- EN1: enables, IDA PMID:28473536
- BSX (brain specific homeobox): enables, IDA PMID:28473536
- GATA1: enables, IDA PMID:28473536; IEA
- TEF (TEF transcription factor, PAR bZIP family member): enables, IDA PMID:28473536
- FOSL1: enables, IDA PMID:28473536; IEA
- HOXB7: enables, IDA PMID:28473536
- POU2F3: enables, IDA PMID:28473536
- GSC: enables, IDA PMID:28473536
- IRF6: enables, IDA PMID:28473536
- FOXL2: enables, IDA PMID:28473536
- FOXJ2 (forkhead box J2): enables, IDA PMID:28473536
- HSFY1: enables, IDA PMID:28473536
- OSR1: enables, IDA PMID:28473536
- MEIS2: enables, IDA PMID:28473536
- ASCL1: enables, IDA PMID:28473536
- ELK4: enables, IDA PMID:28473536
- CREB3L4: enables, IDA PMID:28473536
- KLF5: enables, IDA PMID:28473536; IEA
- OVOL1: enables, IDA PMID:28473536; IEA
- FOXD2 (forkhead box D2): enables, IDA PMID:28473536
- ZBTB22: enables, IDA PMID:28473536
- NFATC3: enables, IDA PMID:28473536; IEA
- PITX1: enables, IDA PMID:28473536
- ZNF263: enables, IDA PMID:28473536
- ZNF704: enables, IDA PMID:28473536
- LHX1: enables, IDA PMID:28473536
- ZIC1: enables, IDA PMID:28473536
- CDX2 (caudal type homeobox 2): enables, IDA PMID:28473536
- SPDEF: enables, IDA PMID:28473536; IEA
- MAF: enables, IDA PMID:28473536
- ZSCAN9: enables, IDA PMID:28473536; IEA
- ATF7: enables, IDA PMID:28473536
- SCRT2: enables, IDA PMID:28473536
- FOXD3: enables, IDA PMID:28473536
- HES6: enables, IDA PMID:28473536; IEA
- ISX (intestine specific homeobox): enables, IDA PMID:28473536; IEA
- DLX5: enables, IDA PMID:28473536
- ZNF32: enables, IDA PMID:28473536
- MIXL1: enables, IDA PMID:28473536; IEA
- FOXI1: enables, IDA PMID:28473536
- ETV2: enables, IDA PMID:28473536; IEA
- HOXC4: enables, IDA PMID:28473536
- ZSCAN31: enables, IDA PMID:28473536
- NEUROD2: enables, IDA PMID:28473536
- SP1: enables, IDA PMID:28473536
- FOSB: enables, IDA PMID:28473536; IEA
- MSC: enables, IDA PMID:28473536
- OLIG3: enables, IDA PMID:28473536
- RORB: enables, IDA PMID:28473536
- HLF: enables, IDA PMID:28473536
- CREB1: enables, IDA PMID:28473536
- HNF4A (hepatocyte nuclear factor 4 alpha): enables, IDA PMID:28473536
- HOXB5: enables, IDA PMID:28473536
- RHOXF1: enables, IDA PMID:28473536; IEA
- RAX: enables, IDA PMID:28473536
- TEAD1 (TEA domain transcription factor 1): enables, IDA PMID:28473536
- DMRTC2: enables, IDA PMID:28473536
- VSX2: enables, IDA PMID:28473536; IBA
- ZNF460: enables, IDA PMID:28473536; IEA
- HOXA4: enables, IDA PMID:28473536
- NRL: enables, IDA PMID:28473536
- POU1F1: enables, IDA PMID:28473536
- HSF2: enables, IDA PMID:28473536
- ISL2: enables, IDA PMID:28473536
- POU4F3: enables, IDA PMID:28473536
- HESX1: enables, IDA PMID:28473536; IEA
- MYF6: enables, IDA PMID:28473536
- SOX10 (SRY-box transcription factor 10): enables, IDA PMID:28473536; IEA
- KLF14: enables, IDA PMID:28473536
- HOXB2: enables, IDA PMID:28473536
- TCFL5: enables, IDA PMID:28473536
- ABL1: enables, IDA PMID:9558345
- HOXB8: enables, IDA PMID:28473536
- ESRRA: enables, IDA PMID:28473536; IEA
- TCF7L1: enables, IDA PMID:28473536
- CEBPD: enables, IDA PMID:28473536
- FOXP1: enables, IDA PMID:28473536
- IRF7: enables, IDA PMID:28473536
- BMAL1: enables, IDA PMID:28473536
- HOXC11: enables, IDA PMID:28473536
- ZNF524: enables, IDA PMID:28473536; IDA PMID:38086788
- ELF2: enables, IDA PMID:28473536
- ZSCAN29: enables, IDA PMID:28473536; IEA
- ERG: enables, IDA PMID:28473536; IEA
- NFIX: enables, IDA PMID:28473536
- HOXD12: enables, IDA PMID:28473536; IBA
- KLF10: enables, IDA PMID:28473536
- ZNF768: enables, IDA PMID:30476274
- LHX4: enables, IDA PMID:28473536
- SMAD5 (SMAD family member 5): enables, IDA PMID:28473536
- PAX4: enables, IDA PMID:28473536
- VAX1 (ventral anterior homeobox 1): enables, IDA PMID:28473536
- ZSCAN16 (zinc finger and SCAN domain containing 16): enables, IDA PMID:28473536; IEA
- ELK3: enables, IDA PMID:28473536
- TFAP2C: enables, IDA PMID:28473536
- OLIG2: enables, IDA PMID:28473536
- NR2C2: enables, IDA PMID:28473536
- ARNT2: enables, IDA PMID:28473536
- IRF2: enables, IDA PMID:28473536
- DPRX: enables, IDA PMID:28473536
- XBP1: enables, IDA PMID:28473536
- PROX1: enables, IDA PMID:28473536
- NKX6-2: enables, IDA PMID:28473536
- MYOD1: enables, IDA PMID:28473536
- HOXA5: enables, IDA PMID:28473536
- E2F1: enables, IDA PMID:28473536
- MYOG: enables, IDA PMID:28473536
- ZBTB45: enables, IDA PMID:28473536; IEA
- GCM2: enables, IDA PMID:28473536
- CUX1: enables, IDA PMID:28473536
- IRF3: enables, IDA PMID:28473536
- POU3F4: enables, IDA PMID:28473536
- NKX2-3: enables, IDA PMID:28473536
- BATF: enables, IDA PMID:28473536
- CRX: enables, IDA PMID:28473536
- ARX: enables, IDA PMID:28473536; IEA
- HOXA1 (homeobox A1): enables, IDA PMID:28473536
- TCF12: enables, IDA PMID:28473536
- ZNF12: enables, IDA PMID:28473536
- NR1D1: enables, IDA PMID:28473536
- OTX2: enables, IDA PMID:28473536
- KLF4: enables, IDA PMID:28473536
- LMX1B: enables, IDA PMID:28473536
- TBX18: enables, IDA PMID:28473536; IEA
- EVX1 (even-skipped homeobox 1): enables, IDA PMID:28473536
- HOXB9: enables, IDA PMID:28473536; IEA
- E2F2: enables, IDA PMID:28473536
- ZNF597: enables, IDA PMID:28473536; IEA
- ZNF449: enables, IDA PMID:28473536
- HSF5: enables, IDA PMID:28473536
- MLX: enables, IDA PMID:28473536
- SOX3: enables, IDA PMID:28473536
- ZNF501: enables, IDA PMID:28473536
- TEAD2: enables, IDA PMID:28473536; IEA
- NFIC: enables, IDA PMID:28473536
- USF1: enables, IDA PMID:28473536
- MYBL2: enables, IDA PMID:28473536
- GLI2 (GLI family zinc finger 2): enables, IDA PMID:28473536
- NEUROD1: enables, IDA PMID:28473536
- POU4F1: enables, IDA PMID:28473536
- E2F7: enables, IDA PMID:28473536
- TFAP4: enables, IDA PMID:28473536
- SOX30: enables, IDA PMID:28473536; IBA
- RXRA: enables, IDA PMID:28473536
- ZBTB20: enables, IDA PMID:28473536; IEA
- POU3F2: enables, IDA PMID:28473536
- SIX4: enables, IDA PMID:28473536
- TBX3: enables, IDA PMID:28473536
- HES1: enables, IDA PMID:28473536
- MEF2B: enables, IDA PMID:28473536
- ATF6: enables, IDA PMID:28473536
- RUNX3: enables, IDA PMID:28473536; IEA
- MYCN: enables, IDA PMID:28473536
- NR1I3: enables, IDA PMID:28473536
- TFAP2E: enables, IDA PMID:28473536
- DPF1: enables, IDA PMID:28473536; IBA
- SKOR1: enables, IDA PMID:28473536
- GSX1: enables, IDA PMID:28473536
- ZNF660: enables, IDA PMID:28473536; IEA
- HOXB4: enables, IDA PMID:28473536
- ZFP1: enables, IDA PMID:28473536; IEA
- PROP1: enables, IDA PMID:28473536
- PKNOX1: enables, IDA PMID:28473536
- RFX5: enables, IDA PMID:28473536
- TBX2: enables, IDA PMID:28473536; IEA
- TLX3: enables, IDA PMID:28473536
- FOXE1: enables, IDA PMID:28473536
- DUX4: enables, IDA PMID:30322619; IEA
- LMX1A: enables, IDA PMID:28473536; IEA
- EVX2: enables, IDA PMID:28473536
- IRX5: enables, IDA PMID:28473536
- BARHL2: enables, IDA PMID:28473536
- SCRT1: enables, IDA PMID:28473536
- ZNF23: enables, IDA PMID:28473536; IEA
- ZBTB32: enables, IDA PMID:28473536
- PAX8: enables, IDA PMID:28473536
- ALX3: enables, IDA PMID:28473536; IEA
- HOXB1: enables, IDA PMID:28473536
- SPIB: enables, IDA PMID:28473536
- ETV4: enables, IDA PMID:28473536
- JUND: enables, IDA PMID:28473536
- ETV3: enables, IDA PMID:28473536
- ATOH7: enables, IDA PMID:28473536
- NFATC2: enables, IDA PMID:28473536; IEA
- HSF1: enables, IDA PMID:28473536
- ZNF821: enables, IDA PMID:28473536
- GLIS1: enables, IDA PMID:28473536; IEA
- GMEB1: enables, IDA PMID:28473536
- ZNF174 (zinc finger protein 174): enables, IDA PMID:28473536
- HOXA10: enables, IDA PMID:28473536; IEA
- EOMES: enables, IDA PMID:28473536
- EMX1: enables, IDA PMID:28473536
- GATA5: enables, IDA PMID:28473536
- HEY1: enables, IDA PMID:28473536
- ESRRG: enables, IDA PMID:28473536; IEA
- SIX2: enables, IDA PMID:28473536
- ATF4: enables, IDA PMID:28473536
- ZNF76: enables, IDA PMID:28473536
- FOXO4: enables, IDA PMID:28473536
- HES2: enables, IDA PMID:28473536
- HOXA11: enables, IDA PMID:28473536

Genes annotated directly: enables, IEA (66):
- AR (androgen receptor)
- CTCF (CCCTC-binding factor)
- DUX1 (double homeobox 1)
- DUX3 (double homeobox 3)
- DUX4L2 (double homeobox 4 like 2 (pseudogene))
- DUX4L3 (double homeobox 4 like 3 (pseudogene))
- DUX4L4 (double homeobox 4 like 4 (pseudogene))
- DUX4L5 (double homeobox 4 like 5 (pseudogene))
- DUX4L6 (double homeobox 4 like 6 (pseudogene))
- DUX4L7 (double homeobox 4 like 7 (pseudogene))
- DUX4L9 (double homeobox 4 like 9 (pseudogene))
- DUX5 (double homeobox 5)
- EHF (ETS homologous factor)
- ETS1 (ETS proto-oncogene 1, transcription factor)
- FOSL2 (FOS like 2, AP-1 transcription factor subunit)
- GLIS3 (GLIS family zinc finger 3)
- HNRNPAB (heterogeneous nuclear ribonucleoprotein A/B)
- KLF7 (KLF transcription factor 7)
- KLF8 (KLF transcription factor 8)
- LMNB1 (lamin B1)
- LOC124905412 (double homeobox protein 4-like)
- MAFB (MAF bZIP transcription factor B)
- MESP1 (mesoderm posterior bHLH transcription factor 1)
- PGR (progesterone receptor)
- RUNX1 (RUNX family transcription factor 1)
- SOX11 (SRY-box transcription factor 11)
- SOX17 (SRY-box transcription factor 17)
- TBX22 (T-box transcription factor 22)
- ZFP14 (ZFP14 zinc finger protein)
- ZFP2 (ZFP2 zinc finger protein)
- ZFP37 (ZFP37 zinc finger protein)
- ZKSCAN2 (zinc finger with KRAB and SCAN domains 2)
- ZKSCAN8 (zinc finger with KRAB and SCAN domains 8)
- ZNF160 (zinc finger protein 160)
- ZNF19 (zinc finger protein 19)
- ZNF197 (zinc finger protein 197)
- ZNF20 (zinc finger protein 20)
- ZNF202 (zinc finger protein 202)
- ZNF221 (zinc finger protein 221)
- ZNF266 (zinc finger protein 266)
- ZNF28 (zinc finger protein 28)
- ZNF329 (zinc finger protein 329)
- ZNF347 (zinc finger protein 347)
- ZNF350 (zinc finger protein 350)
- ZNF415 (zinc finger protein 415)
- ZNF417 (zinc finger protein 417)
- ZNF433 (zinc finger protein 433)
- ZNF461 (zinc finger protein 461)
- ZNF534 (zinc finger protein 534)
- ZNF557 (zinc finger protein 557)
- ZNF562 (zinc finger protein 562)
- ZNF568 (zinc finger protein 568)
- ZNF569 (zinc finger protein 569)
- ZNF616 (zinc finger protein 616)
- ZNF619 (zinc finger protein 619)
- ZNF658 (zinc finger protein 658)
- ZNF658B (zinc finger protein 658B (pseudogene))
- ZNF665 (zinc finger protein 665)
- ZNF761 (zinc finger protein 761)
- ZNF763 (zinc finger protein 763)
- ZNF780B (zinc finger protein 780B)
- ZNF808 (zinc finger protein 808)
- ZNF814 (zinc finger protein 814)
- ZNF816 (zinc finger protein 816)
- ZNF841 (zinc finger protein 841)
- ZSCAN2 (zinc finger and SCAN domain containing 2)

Genes annotated directly: enables, IBA (5):
MTERF1, MTERF2, SHOX2, FOXR1, LBX1

Complexes and other annotated entities (2):
- Myb-MuvB transcriptional activation complex: enables, NAS PMID:22391450
- Myb-MuvB-FOXM1 transcriptional activation complex: enables, NAS PMID:22391450
